Organism: Rattus norvegicus
Source: miEAA, miRWalk GO mature

microRNAs (3):
rno-miR-30c-5p, rno-miR-133a-3p, rno-miR-133b-3p

microRNA set: GO0032330 regulation of chondrocyte differentiation
